Organism: Mus musculus
Source: Gene Ontology annotations
Aspect: biological process
Evidence codes: IEA electronic annotation; IGI genetic interaction; IMP mutant phenotype

Genes annotated directly (11):
- Ctnnb1 (catenin beta 1): acts upstream of or within, IMP (results in development of lung) PMID:18533146
- Dppa2 (developmental pluripotency associated 2): acts upstream of or within, IGI with Dppa4 (results in development of lung) PMID:21896782; IMP (results in development of lung) PMID:21896782
- Dppa4 (developmental pluripotency associated 4): acts upstream of or within, IGI with Dppa2 (results in development of lung) PMID:21896782; IMP (results in development of lung) PMID:21896782
- Fgf9 (fibroblast growth factor 9): acts upstream of or within, IMP (results in development of lung) PMID:18533146
- Fgfr1 (fibroblast growth factor receptor 1): acts upstream of or within, IGI with Fgfr2 (results in development of lung) PMID:18533146
- Fgfr2 (fibroblast growth factor receptor 2): acts upstream of or within, IMP PMID:16989802; IGI with Fgfr1 (results in development of lung) PMID:18533146
- Hoxa5 (homeobox A5): acts upstream of or within, IMP (results in development of left lung mesenchyme) PMID:9441679; IMP (results in development of right lung mesenchyme) PMID:9441679
- Ptk7 (PTK7 protein tyrosine kinase 7): acts upstream of or within, IMP (results in development of lung) PMID:20704721
- Shh (sonic hedgehog signaling molecule): acts upstream of or within, IMP PMID:9731532
- Wnt11 (WNT family member 11): involved in, IEA
- Wnt7b (WNT family member 7B): acts upstream of or within, IMP PMID:18367557

GO term: lung-associated mesenchyme development
The biological process whose specific outcome is the progression of a lung-associated mesenchyme from an initial condition to its mature state. This process begins with the formation of lung-associated mesenchyme and ends with the mature structure. Lung-associated mesenchyme is the tissue made up of loosely connected mesenchymal cells in the lung.
Identifier: GO:0060484
Synonyms: lung mesenchyme development; pulmonary mesenchyme development
Parent terms: is a mesenchyme development; part of lung development
